# positive regulation of gene expression (GO:0010628)

Organism: Drosophila melanogaster
Source: FlyEnrichr library GO Biological Process 2018
Set type: genes annotated to a Gene Ontology biological process

Genes (140):
- ac (achaete)
- achi (achintya)
- aop (anterior open)
- ara (araucan)
- arm (armadillo)
- ash1 (absent, small, or homeotic discs 1)
- ash2 (absent, small, or homeotic discs 2)
- Asx (Additional sex combs)
- atms (antimeros)
- Bap111 (Brahma associated protein 111kD)
- Bap60 (Brahma associated protein 60kD)
- barc (barricade)
- bowl (brother of odd with entrails limited)
- Brca2 (BRCA2, DNA repair associated)
- brm (brahma)
- Brms1 (BRMS1 transcriptional repressor)
- bsk (basket)
- Bx (Beadex)
- CG11710 (uncharacterized protein)
- CG1602 (uncharacterized protein)
- CG17328 (uncharacterized protein)
- CG17440 (uncharacterized protein)
- CG17806 (uncharacterized protein)
- CG18262 (uncharacterized protein)
- CG3198 (uncharacterized protein)
- CG32767 (uncharacterized protein)
- CG3347 (uncharacterized protein)
- CG3630 (uncharacterized protein)
- CG4612 (uncharacterized protein)
- CG4849 (uncharacterized protein)
- CG5641 (uncharacterized protein)
- CG6686 (uncharacterized protein)
- CG7483 (uncharacterized protein)
- CG7691 (uncharacterized protein)
- Chi (Chip)
- chm (chameau)
- Clk (Clock)
- cyc (cycle)
- D (Dichaete)
- da (daughterless)
- Daxx (Daxx-like protein)
- dgrn (degringolade)
- Dif (Dorsal-related immunity factor)
- disco (disconnected)
- dl (dorsal)
- Dll (Distal-less)
- dmpd (dampened)
- TP53INP (Tumor protein p53 inducible nuclear protein)
- Dp (DP transcription factor)
- Dp1 (Dodeca-satellite-binding protein 1)
- Eaf (ELL-associated factor)
- Egfr (Epidermal growth factor receptor)
- eIF4E3 (eukaryotic translation initiation factor 4E3)
- ey (eyeless)
- eya (eyes absent)
- Fer2 (48 related 2)
- FoxL1 (Forkhead box L1)
- fry (furry)
- gcm (glial cells missing)
- hb (hunchback)
- Hcf (Host cell factor)
- hep (hemipterous)
- Hipk (Homeodomain interacting protein kinase)
- hoip (hoi-polloi)
- Hrb27C (Heterogeneous nuclear ribonucleoprotein at 27C)
- Hrb98DE (Heterogeneous nuclear ribonucleoprotein at 98DE)
- Hsf (Heat shock factor)
- idc (identity crisis)
- Kdm5 (Lysine demethylase 5)
- L (Lobe)
- l(1)sc (lethal of scute)
- lig (lingerer)
- lola (longitudinals lacking)
- MED16 (Mediator complex subunit 16)
- MED26 (Mediator complex subunit 26)
- meng (meng-po)
- mirr (mirror)
- mor (moira)
- mxt (mextli)
- Myb (Myb oncogene-like)
- Myc (Myc)
- N (Notch)
- NC2alpha (Negative Cofactor 2alpha)
- Nf-YA (Nuclear factor Y-box A)
- Nf-YB (Nuclear factor Y-box B)
- Nipped-B (Nipped-B)
- not (non-stop)
- Nup75 (Nucleoporin 75kD)
- Nup98-96 (Nucleoporin 98-96kD)
- odd (odd skipped)
- orb (oo18 RNA-binding protein)
- osa (osa)
- osk (oskar)
- p53 (p53)
- pan (pangolin)
- Pcl (Polycomblike)
- Pdp1 (PAR-domain protein 1)
- Phf7 (PHD finger protein 7)
- Pi3K92E (Phosphatidylinositol 3-kinase 92E)
- Pka-C1 (Protein kinase, cAMP-dependent, catalytic subunit 1)
- pnr (pannier)
- pnt (pointed)
- Pof (Painting of fourth)
- pont (pontin)
- Pph13 (PvuII-PstI homology 13)
- PQBP1 (Poly-glutamine tract binding protein 1)
- puc (puckered)
- pum (pumilio)
- Rae1 (Rae1)
- Rbfox1 (RNA-binding Fox protein 1)
- Rel (Relish)
- REPTOR (Repressed by TOR)
- REPTOR-BP (REPTOR-binding partner)
- retn (retained)
- rho (rhomboid)
- rin (rasputin)
- RtcB (RtcB RNA ligase)
- Rtf1 (Rtf1)
- run (runt)
- scf (supercoiling factor)
- Sec13 (Secretory 13)
- Sf3a2 (Splicing factor 3a subunit 2)
- Sgf11 (SAGA associated factor 11kDa)
- SREBP (Sterol regulatory element binding protein)
- srp (serpent)
- ssp (sunspot)
- Su(var)205 (Suppressor of variegation 205)
- sug (sugarbabe)
- swm (second mitotic wave missing)
- Tak1 (TGF-beta activated kinase 1)
- TFAM (mitochondrial transcription factor A)
- tin (tinman)
- tyf (twenty-four)
- Upf3 (Upf3)
- vas (vasa)
- vis (vismay)
- Wbp2 (WW domain binding protein 2)
- Xpd (Xeroderma pigmentosum D)
- z (zeste)
- zfh2 (Zn finger homeodomain 2)
